Abnormality of the neck
Homo sapiens, Human Phenotype Ontology gene annotations

An abnormality of the neck.

Identifier: HP:0000464
Synonyms: Anomaly of the neck
Parent terms: is a Abnormality of head or neck
Child terms with annotated genes: Abnormal neck morphology (700); Abnormal neck physiology (39)
Further genes annotated only to more specific terms: 704

Genes with this phenotype in their diseases (47):
- STX1A (syntaxin 1A): Williams syndrome (ORPHA:904, very frequent)
- GTF2IRD1 (GTF2I repeat domain containing 1): Williams syndrome (ORPHA:904, very frequent)
- CYP27A1 (cytochrome P450 family 27 subfamily A member 1): Cerebrotendinous xanthomatosis (ORPHA:909, occasional)
- LUZP1 (leucine zipper protein 1): 1p36 deletion syndrome (ORPHA:1606, occasional)
- POFUT1 (protein O-fucosyltransferase 1): Dowling-Degos disease (ORPHA:79145, frequent)
- SUFU (SUFU negative regulator of hedgehog signaling): Gorlin syndrome (ORPHA:377, frequent)
- NCF1 (neutrophil cytosolic factor 1): Williams syndrome (ORPHA:904, very frequent)
- CLIP2 (CAP-Gly domain containing linker protein 2): Williams syndrome (ORPHA:904, very frequent)
- FKBP6 (FKBP prolyl isomerase family member 6 (inactive)): Williams syndrome (ORPHA:904, very frequent)
- PTCH2 (patched 2): Gorlin syndrome (ORPHA:377, frequent)
- GTF2I (general transcription factor IIi): Williams syndrome (ORPHA:904, very frequent)
- MMP23B (matrix metallopeptidase 23B): 1p36 deletion syndrome (ORPHA:1606, occasional)
- TBL2 (transducin beta like 2): Williams syndrome (ORPHA:904, very frequent)
- UBE4B (ubiquitination factor E4B): 1p36 deletion syndrome (ORPHA:1606, occasional)
- DNAJC30 (DnaJ heat shock protein family (Hsp40) member C30): Williams syndrome (ORPHA:904, very frequent)
- CCN6 (cellular communication network factor 6): Progressive pseudorheumatoid dysplasia (ORPHA:1159, occasional)
- BUD23 (BUD23 rRNA methyltransferase and ribosome maturation factor): Williams syndrome (ORPHA:904, very frequent)
- ELN (elastin): Williams syndrome (ORPHA:904, very frequent)
- GABRD (gamma-aminobutyric acid type A receptor subunit delta): 1p36 deletion syndrome (ORPHA:1606, occasional)
- POGLUT1 (protein O-glucosyltransferase 1): Dowling-Degos disease (ORPHA:79145, frequent)
- ZMPSTE24 (zinc metallopeptidase STE24): mandibuloacral dysplasia with type B lipodystrophy (OMIM:608612)
- SPEN (spen family transcriptional repressor): 1p36 deletion syndrome (ORPHA:1606, occasional)
- PRKCZ (protein kinase C zeta): 1p36 deletion syndrome (ORPHA:1606, occasional)
- BAZ1B (bromodomain adjacent to zinc finger domain 1B): Williams syndrome (ORPHA:904, very frequent)
- LIMK1 (LIM domain kinase 1): Williams syndrome (ORPHA:904, very frequent)
- PSENEN (presenilin enhancer, gamma-secretase subunit): Dowling-Degos disease (ORPHA:79145, frequent)
- PTCH1 (patched 1): Gorlin syndrome (ORPHA:377, frequent)
- RERE (arginine-glutamic acid dipeptide repeats): 1p36 deletion syndrome (ORPHA:1606, occasional)
- PDPN (podoplanin): 1p36 deletion syndrome (ORPHA:1606, occasional)
- LRP1 (LDL receptor related protein 1): Atrophoderma vermiculata (ORPHA:79100, occasional)
- VPS37D (VPS37D subunit of ESCRT-I): Williams syndrome (ORPHA:904, very frequent)
- WDR81 (WD repeat domain 81): cerebellar ataxia, impaired intellectual development, and dysequilibrium syndrome 2 (OMIM:610185)
- CASZ1 (castor zinc finger 1): 1p36 deletion syndrome (ORPHA:1606, occasional)
- PRDM16 (PR/SET domain 16): 1p36 deletion syndrome (ORPHA:1606, occasional)
- KRT5 (keratin 5): Epidermolysis bullosa simplex with circinate migratory erythema (ORPHA:158681, occasional); Dowling-Degos disease (ORPHA:79145, frequent)
- KCNAB2 (potassium voltage-gated channel subfamily A regulatory beta subunit 2): 1p36 deletion syndrome (ORPHA:1606, occasional)
- GTF2IRD2 (GTF2I repeat domain containing 2): Williams syndrome (ORPHA:904, very frequent)
- PTPN6 (protein tyrosine phosphatase non-receptor type 6): Sweet syndrome (ORPHA:3243, frequent)
- TMEM270 (transmembrane protein 270): Williams syndrome (ORPHA:904, very frequent)
- EIF4H (eukaryotic translation initiation factor 4H): Williams syndrome (ORPHA:904, very frequent)
- EMD (emerin): Emery-Dreifuss muscular dystrophy 1, X-linked (OMIM:310300)
- RFC2 (replication factor C subunit 2): Williams syndrome (ORPHA:904, very frequent)
- AKT1 (AKT serine/threonine kinase 1): Proteus syndrome (ORPHA:744, occasional)
- HSPG2 (heparan sulfate proteoglycan 2): 1p36 deletion syndrome (ORPHA:1606, occasional)
- SKI (SKI proto-oncogene): 1p36 deletion syndrome (ORPHA:1606, occasional)
- METTL27 (methyltransferase like 27): Williams syndrome (ORPHA:904, very frequent)
- MEFV (MEFV innate immunity regulator, pyrin): Sweet syndrome (ORPHA:3243, frequent)
